Organism: Homo sapiens
Source: Harmonizome dataset DISEASES Text-mining Gene-Disease Association Evidence Scores
Set type: disease
Association: gene-disease associations from automated text-mining of biomedical literature
Measurement: association by text-mining

Genes (66):
- SCN10A (sodium voltage-gated channel alpha subunit 10)
- WASHC4 (WASH complex subunit 4)
- CIBAR1 (CBY1 interacting BAR domain containing 1)
- RPL6 (ribosomal protein L6)
- CDKN2A (cyclin dependent kinase inhibitor 2A)
- FUT3 (fucosyltransferase 3 (Lewis blood group))
- TP53 (tumor protein p53)
- GP5 (glycoprotein V platelet)
- ZNF135 (zinc finger protein 135)
- RASSF1 (Ras association domain family member 1)
- CNTN2 (contactin 2)
- RASSF2 (Ras association domain family member 2)
- HOXA13 (homeobox A13)
- APP (amyloid beta precursor protein)
- SMTNL1 (smoothelin like 1)
- ZC3H12D (zinc finger CCCH-type containing 12D)
- CTAG2 (cancer/testis antigen 2)
- DAPK1 (death associated protein kinase 1)
- EIF4E (eukaryotic translation initiation factor 4E)
- RUNX3 (RUNX family transcription factor 3)
- OR2AG1 (olfactory receptor family 2 subfamily AG member 1)
- KRT6A (keratin 6A)
- TPBG (trophoblast glycoprotein)
- PPP1R14A (protein phosphatase 1 regulatory inhibitor subunit 14A)
- TOB1 (transducer of ERBB2, 1)
- UPK3A (uroplakin 3A)
- SMUG1 (single-strand-selective monofunctional uracil-DNA glycosylase 1)
- ROCK2 (Rho associated coiled-coil containing protein kinase 2)
- EGFR (epidermal growth factor receptor)
- CXCL14 (C-X-C motif chemokine ligand 14)
- FHIT (fragile histidine triad diadenosine triphosphatase)
- SRR (serine racemase)
- TERF1 (telomeric repeat binding factor 1)
- OR10R2 (olfactory receptor family 10 subfamily R member 2)
- MEGF6 (multiple EGF like domains 6)
- MAGEA1 (MAGE family member A1)
- PDPN (podoplanin)
- ROCK1P1 (Rho associated coiled-coil containing protein kinase 1 pseudogene 1)
- WEE1 (WEE1 G2 checkpoint kinase)
- ROCK1 (Rho associated coiled-coil containing protein kinase 1)
- CD82 (CD82 molecule)
- CISH (cytokine inducible SH2 containing protein)
- ANKRD11 (ankyrin repeat domain 11)
- AMD1 (adenosylmethionine decarboxylase 1)
- GP6 (glycoprotein VI platelet)
- DSP (desmoplakin)
- NAAA (N-acylethanolamine acid amidase)
- PTHLH (parathyroid hormone like hormone)
- IFNA2 (interferon alpha 2)
- ANXA1 (annexin A1)
- OR4F29 (olfactory receptor family 4 subfamily F member 29)
- C4A (complement C4A (Chido/Rodgers blood group))
- CADM1 (cell adhesion molecule 1)
- BSG (basigin (Ok blood group))
- NAMPT (nicotinamide phosphoribosyltransferase)
- CD6 (CD6 molecule)
- CA9 (carbonic anhydrase 9)
- DPYD (dihydropyrimidine dehydrogenase)
- IVL (involucrin)
- PIDD1 (p53-induced death domain protein 1)
- THBS1 (thrombospondin 1)
- CD27 (CD27 molecule)
- VEGFC (vascular endothelial growth factor C)
- PIK3CA (phosphatidylinositol-4,5-bisphosphate 3-kinase catalytic subunit alpha)
- GMNN (geminin DNA replication inhibitor)
- SLC2A1 (solute carrier family 2 member 1)

Gene set: penile cancer
